Organism: Saccharomyces cerevisiae S288C
Source: Alliance of Genome Resources disease annotations
Evidence codes: IEA electronic annotation

Associated genes (1):
- SEN54 (tRNA splicing endonuclease subunit SEN54): implicated via orthology, IEA based on TSEN54 (Hsa)

Disease: pontocerebellar hypoplasia type 2A
A severe pontocerebellar hypoplasia that is characterized by progressive microcephaly, chorea, epilepsy and hyperreflexia, has material basis in autosomal recessive inheritance of mutation in the TSEN54 gene.
Identifier: DOID:0060267
Synonyms: PCH2A; pontocerebellar hypoplasia with progressive cerebral atrophy; Volendam neurodegenerative disease
Parent terms: is a autosomal recessive disease; is a pontocerebellar hypoplasia type 2
